Organism: Homo sapiens
Source: Harmonizome
Chemical ligand-receptor interactions curated by experts

GRM2, GRM3 (MNI-135)
CRHR1 ([125I]Tyr0-CRF (human rat mouse))
SLC6A2 ([3H]mazindol)
SSTR3 ([125I]Tyr7-Sst3-ODN-8)
GRM5 ([14C]MTEP)
EDNRA ([18F]ET-1)
ADRA1A, ADRA1B, ADRA1D, HTR1A (BMY-7378)
HTR1A ([3H]NAD 299)
HRH4 (JNJ 7777120)
MLNR ([Phe3 Leu13]motilin (human))
P2RY13 ([33P]2MeSADP)
HTR1A ([3H]F13640)
OPRM1 ([3H]naloxone)
CXCR3 (NBI-74330)
GABBR1 ([125I]CGP 64213)
TACR1 ([Sar9 Met(O2)11]SP)
GRPR ([D-Phe6]bombesin(6-13)methyl ester)
CCR1, CCR2 ([125I]CCL2)
SLC6A1 ([3H]tiagabine)
NPY5R ([Ala31 Aib32]NPY)
NPY1R ([3H]NPY)
HTR1B, HTR1D ([3H]alniditan)
PGR ([3H]ORG2058)
SCTR ([125I]secretin (pig))
NPY5R ([125I][cPP(1-7) NPY(19-23) Ala31 Aib32 Gln34]hPP)
BRD2, BRD3, BRD4 (I-BET-762)
P2RY1 ([32P]MRS2500)
MC3R, MC4R ([125I]SHU9119)
HTR1A, HTR1B, HTR1D (7-methoxy-1-naphthylpiperazine)
GNRHR ([Ac-D-2Nal1 D4CPA2 D-3Pal3 6 Leu8 D-Ala10]GnRH-II)

Collection: Guide to Pharmacology Chemical Ligands of Receptors
